Disease: leukoencephalopathy with vanishing white matter 5
Species: Homo sapiens
Database: Rat Genome Database disease ontology annotations
Description: A leukoencephalopathy with vanishing white matter that has material basis in homozygous or compound heterozygous mutation in the EIF2B5 gene on chromosome 3q27.
Identifier: DOID:0070367
Synonyms: CLE; Cree leukoencephalopathy; VWM5
Parent terms: is a leukoencephalopathy with vanishing white matter
Evidence codes: IAGP association of genotype and phenotype

Genes annotated directly (4):
- EIF2B3 (eukaryotic translation initiation factor 2B subunit gamma): IAGP from ClinVar PMID:16807905; IAGP from ClinVar PMID:25741868
- EIF2B4 (eukaryotic translation initiation factor 2B subunit delta): IAGP from ClinVar PMID:15054402
- EIF2B5 (eukaryotic translation initiation factor 2B subunit epsilon): IAGP from ClinVar; IAGP from OMIM; IAGP from ClinVar PMID:11704758; 7 more
- HUWE1 (HECT, UBA and WWE domain containing E3 ubiquitin protein ligase 1): IAGP from ClinVar PMID:25741868
